Organism: Caenorhabditis elegans
Source: WormEnrichr library RNAi Phenotypes WormBase 2018
Set type: genes associated with a phenotype

Genes (121):
- aars-2 (Alanine--tRNA ligase, cytoplasmic)
- adss-1 (Adenylosuccinate synthetase)
- B0250.7 (DUF4258 domain-containing protein)
- C37C3.2 (Eukaryotic translation initiation factor 5)
- cct-1 (T-complex protein 1 subunit alpha)
- cct-3 (T-complex protein 1 subunit gamma)
- cct-4 (T-complex protein 1 subunit delta)
- cct-6 (T-complex protein 1 subunit zeta)
- cct-7 (T-complex protein 1 subunit eta)
- cct-8 (CCT-theta;T-complex protein 1 subunit theta)
- cyc-2.1 (Cytochrome c 2.1)
- dars-1 (Aspartate--tRNA ligase, cytoplasmic)
- dlst-1 (Dihydrolipoyllysine-residue succinyltransferase component of 2-oxoglutarate dehydrogenase complex, mitochondrial)
- ears-1 (glutamate--tRNA ligase)
- egl-45 (Eukaryotic translation initiation factor 3 subunit A)
- eif-2alpha (Eukaryotic translation initiation factor 2 subunit 1)
- eif-3.D (Eukaryotic translation initiation factor 3 subunit D)
- eif-3.E (Eukaryotic translation initiation factor 3 subunit E)
- eif-3.G (Eukaryotic translation initiation factor 3 subunit G)
- erfa-3 (GTP-eEF1A C-terminal domain-containing protein;Tr-type G domain-containing protein)
- F11G11.13 (arginine kinase)
- F11G11.15 (Ovule protein)
- F53A3.7 (DNL-type domain-containing protein)
- F57B9.3 (RNA helicase)
- fars-3 (Phenylalanine--tRNA ligase beta subunit)
- fau-1 (Ubiquitin-like domain-containing protein)
- glp-4 (Valine--tRNA ligase)
- grl-10 (Ground-like domain-containing protein)
- hpo-18 (ATP synthase subunit epsilon, mitochondrial)
- ife-3 (Eukaryotic translation initiation factor 4E-3)
- iff-1 (Eukaryotic translation initiation factor 5A;Eukaryotic translation initiation factor 5A-1;Translation elongation factor IF5A C-terminal domain-containing protein)
- ifg-1 (MIF4G domain-containing protein)
- inf-1 (Eukaryotic initiation factor 4A)
- inx-8 (Innexin-8)
- laf-1 (ATP-dependent RNA helicase laf-1)
- lars-1 (Leucine--tRNA ligase)
- lias-1 (Lipoyl synthase, mitochondrial)
- nars-1 (Asparagine--tRNA ligase, cytoplasmic)
- nhr-23 (Nuclear hormone receptor family member nhr-23)
- nhr-61 (Nuclear hormone receptor family member nhr-61;Nuclear receptor)
- pars-1 (proline--tRNA ligase)
- pcf-11 (CID domain-containing protein;Polyadenylation and cleavage factor homolog 11)
- prps-1 (ribose-phosphate diphosphokinase)
- puf-11 (PUM-HD domain-containing protein)
- puf-3 (PUM-HD domain-containing protein)
- qars-1 (glutamine--tRNA ligase;putative glutamine--tRNA ligase)
- rars-1 (putative arginine--tRNA ligase, cytoplasmic)
- rpb-8 (putative DNA-directed RNA polymerases I, II, and III subunit RPABC3)
- rpl-10L (Large ribosomal subunit protein uL16)
- rpl-11.1 (Large ribosomal subunit protein uL5A)
- rpl-11.2 (Large ribosomal subunit protein uL5B)
- rpl-12 (Large ribosomal subunit protein uL11)
- rpl-13 (Large ribosomal subunit protein eL13)
- rpl-13A (Large ribosomal subunit protein uL13)
- rpl-14 (Large ribosomal subunit protein eL14)
- rpl-15 (Large ribosomal subunit protein eL15)
- rpl-17 (Large ribosomal subunit protein uL22)
- rpl-18 (Large ribosomal subunit protein eL18)
- rpl-18A (Large ribosomal subunit protein eL20)
- rpl-19 (Large ribosomal subunit protein eL19)
- rpl-21 (Large ribosomal subunit protein eL21)
- rpl-23 (Large ribosomal subunit protein uL14)
- rpl-23A.2 (Large ribosomal subunit protein uL23B)
- rpl-24 (Large ribosomal subunit protein eL24)
- rpl-26 (Large ribosomal subunit protein uL24)
- rpl-27 (Large ribosomal subunit protein eL27)
- rpl-27A (Large ribosomal subunit protein uL15)
- rpl-3 (Large ribosomal subunit protein uL3)
- rpl-31 (Large ribosomal subunit protein eL31)
- rpl-34 (Large ribosomal subunit protein eL34)
- rpl-35 (Large ribosomal subunit protein uL29)
- rpl-35A (Large ribosomal subunit protein eL33)
- rpl-36 (Large ribosomal subunit protein eL36)
- rpl-36A (Large ribosomal subunit protein eL42)
- rpl-37.1 (Ribosomal protein L37)
- rpl-37.2 (Large ribosomal subunit protein eL37)
- rpl-37A (Large ribosomal subunit protein eL43)
- rpl-39 (Large ribosomal subunit protein eL39)
- rpl-4 (Large ribosomal subunit protein uL4)
- rpl-5 (Large ribosomal subunit protein uL18)
- rpl-6 (Large ribosomal subunit protein eL6)
- rpl-7 (Large ribosomal subunit protein uL30)
- rpl-7A (Large ribosomal subunit protein eL8)
- rpl-8 (Large ribosomal subunit protein uL2)
- rpl-9 (Large ribosomal subunit protein uL6)
- rplp-1 (Large ribosomal subunit protein P1)
- rps-10 (Plectin/eS10 N-terminal domain-containing protein)
- rps-11 (Small ribosomal subunit protein uS17)
- rps-12 (Small ribosomal subunit protein eS12)
- rps-13 (Small ribosomal subunit protein uS15)
- rps-14 (Small ribosomal subunit protein uS11)
- rps-15 (Small ribosomal subunit protein uS19)
- rps-15A (Ribosomal Protein, Small subunit)
- rps-17 (Small ribosomal subunit protein eS17)
- rps-19 (Small ribosomal subunit protein eS19)
- rps-2 (Small ribosomal subunit protein uS5)
- rps-20 (Small ribosomal subunit protein uS10)
- rps-21 (Small ribosomal subunit protein eS21)
- rps-23 (Small ribosomal subunit protein uS12)
- rps-26 (Small ribosomal subunit protein eS26)
- rps-27 (Small ribosomal subunit protein eS27)
- rps-27A (Ubiquitin-like protein 1)
- rps-28 (Small ribosomal subunit protein eS28)
- rps-29 (Small ribosomal subunit protein uS14)
- rps-3 (Small ribosomal subunit protein uS3)
- rps-3A (Small ribosomal subunit protein eS1)
- rps-4 (Small ribosomal subunit protein eS4)
- rps-5 (Small ribosomal subunit protein uS7)
- rps-6 (Small ribosomal subunit protein eS6)
- rps-7 (Small ribosomal subunit protein eS7)
- rps-9 (Small ribosomal subunit protein uS4)
- rpsa-1 (Small ribosomal subunit protein uS2)
- sars-1 (putative serine--tRNA ligase, cytoplasmic)
- snr-4 (putative small nuclear ribonucleoprotein Sm D2)
- snr-6 (putative small nuclear ribonucleoprotein E)
- snt-2 (Synaptotagmin 2)
- tars-1 (Threonine--tRNA ligase, cytoplasmic;threonine--tRNA ligase)
- timm-23 (Mitochondrial import inner membrane translocase subunit TIM23)
- Y48G8AL.7 (Origin recognition complex subunit 6)
- Y73B3A.18 (pseudo)
- yars-1 (Tyrosine--tRNA ligase)

Gene list: pleiotropic defects severe early emb WBPhenotype:0000270
